Organism: Danio rerio
Source: Alliance of Genome Resources disease annotations
Evidence codes: TAS traceable author statement

Associated genes (1):
- fga (fibrinogen alpha chain): implicated, TAS (mi4007) PMID:30663848

Further genes annotated to more specific terms (201):
abcb4, abcc6a, abcc6b.1, abcc6b.2, abcg2a, abcg2d, ace, acvrl1, adamts2a, adamts2b, aebp1a, aebp1b, agt, apoea, apoeb, atp7a, atp7b, b2m, b3galt6, b4galt7, bcl2l10, bmp10, c1r, c1s.1, c1s.2,
cat, cbl, cbx7a, cbx7b, ccl38.1, ccl38.6, ccm2, ccn1, ccnd1, ccnd2a, ccnd2b, ccnd3, cd28, cd40, cd40lg, cd86, cdc42, cdc42bpaa, cdc42bpab, cdc42bpb, cdc42l, cdkn2, cfhl2, cfhl5, chst14,
col1a1a, col1a1b, col1a2, col5a1, col5a2a, col5a2b, cxcr4a, cxcr4b, cyp1a, cyp2y3, dcn, dis3, dse, dsg2.1, dsg2l, elna, elnb, eng, enpp1, ephx1, ephx5, ercc1, ercc2, faslg, fgg,
fkbp14, flna, flt1, fto, gdf2, ggcx, gpx1a, gpx1b, gpx3, gstm.1, gstm.2, gstp1.1, gstp1.2, gstt1a, gstt1b, hk1, hmox1a, hmox1b, icam3, igf1, igf2r, il10, il1b, il1fma, il4r.1,
il6, im:7151449, irf4a, irf4b, irf4l, irf8, kdr, kng1, kras, krit1, lig4, lmtk2, loxa, lum, mafa, mafb, map3k3, met, mhc1uba, mhc1uma, mhc1zba, mhc1zca, mhc1zda, mhc1zea, mhc1zfa,
mhc1zja, mhc2daa, mhc2dga, mmp2, mthfr, mtr, mtrr, myca, mycb, myd88, nfkbiaa, nfkbiab, nono, notch2, nox1, nqo1, nras, pdcd10a, pdcd10b, pik3ca, plat, plod1a, plod1b, polr1g, pon1,
prdm5, ptena, ptenb, ptgis, ranbp2, rbp1.1, rbp1.2, rnf213a, robo1, si:busm1-194e12.8, si:ch211-114c12.5, si:ch211-226m16.2, si:ch73-54f23.4, si:dkey-219e21.2, si:zfos-411a11.2, slc39a13, smad4a, smad4b, sod2, sparc, spp1, stk24a, stk25a, stk25b, stk26,
tcn2, tert, tfr1a, tfr1b, tgfb1a, tgfb1b, thbs2a, thbs2b, tnfa, tnfb, tnfrsfa, tnxba, tp53, tyms, vegfaa, vegfab, xdh, xrcc3, xrcc4, xrcc5, xylt1, xylt2, zgc:123107, zgc:194990, zmp:0000001138,
znf469

Disease: vascular hemostatic disease
Pathological processes involving the integrity of blood circulation. Hemostasis depends on the integrity of BLOOD VESSELS, blood fluidity, and BLOOD COAGULATION. Majority of the hemostatic disorders are caused by disruption of the normal interaction between the VASCULAR ENDOTHELIUM, the plasma proteins (including BLOOD COAGULATION FACTORS), and PLATELETS.
Identifier: DOID:484
Synonyms: Hemostatic Disorder; hemostatic disorders; Vascular Hemostatic Disorder; vascular hemostatic disorders
Parent terms: is a vascular disease; is a hemorrhagic disease
Child terms with annotated genes: lymphoplasmacytic lymphoma (9); IgA vasculitis (20); hereditary hemorrhagic telangiectasia (10); Ehlers-Danlos syndrome (34); pseudoxanthoma elasticum (16); cryoglobulinemia (5); cavernous hemangioma (24); multiple myeloma (113)
